microRNA set: DNASE1
Species: Homo sapiens
Database: miEAA, NPInter mature

microRNAs (15):
hsa-miR-432-3p hsa-miR-129-5p hsa-miR-154-3p hsa-miR-135b-5p hsa-miR-491-3p hsa-miR-765 hsa-miR-338-3p hsa-miR-1224-3p hsa-miR-3185 hsa-miR-3173-3p hsa-miR-3192-5p hsa-miR-377-3p hsa-miR-3138 hsa-miR-487a-3p hsa-miR-22-3p
